Organism: Homo sapiens
Source: Rat Genome Database disease ontology annotations
Further genes annotated only to more specific terms: 1365
Evidence codes: EXP inferred from experiment; IAGP association of genotype and phenotype; IDA direct assay; IMP mutant phenotype; ISO sequence orthology

Genes annotated directly (35):
- TTN (titin): EXP from CTD PMID:15802564
- SLCO1B1 (solute carrier organic anion transporter family member 1B1): EXP from CTD PMID:15681900
- MAOA (monoamine oxidase A): EXP from CTD PMID:15946989
- MEGF10 (multiple EGF like domains 10): EXP from CTD PMID:22101682
- PYGM (glycogen phosphorylase, muscle associated): EXP from CTD PMID:18380285
- ARG1 (arginase 1): EXP from CTD PMID:21239484
- TNNI2 (troponin I2, fast skeletal type): EXP from CTD PMID:19628585
- RAPSN (receptor associated protein of the synapse): EXP from CTD PMID:9668287
- HTR3B (5-hydroxytryptamine receptor 3B): EXP from CTD PMID:17600820
- PRKCD (protein kinase C delta): ISO PMID:9458880
- ALB (albumin): EXP from CTD PMID:4126124
- TGFB1 (transforming growth factor beta 1): EXP from CTD PMID:21152098
- AMPD1 (adenosine monophosphate deaminase 1): EXP from CTD PMID:11102975
- HTR7 (5-hydroxytryptamine receptor 7): EXP from CTD PMID:17600820
- ITGA7 (integrin subunit alpha 7): IAGP PMID:9590299
- CPT2 (carnitine palmitoyltransferase 2): EXP from CTD PMID:18380285; IAGP PMID:10873395
- LPL (lipoprotein lipase): IMP PMID:7635990
- EIF2AK4 (eukaryotic translation initiation factor 2 alpha kinase 4): EXP from CTD PMID:21239484
- MICU1 (mitochondrial calcium uptake 1): EXP from CTD PMID:24336167
- GFPT1 (glutamine--fructose-6-phosphate transaminase 1): EXP from CTD PMID:29905857
- TUBG1 (tubulin gamma 1): IDA PMID:15912881
- CTSB (cathepsin B): EXP from CTD PMID:7099197
- CLU (clusterin): IDA PMID:15912881
- INS (insulin): EXP from CTD PMID:496411
- HINT1 (histidine triad nucleotide binding protein 1): EXP from CTD PMID:22961002
- SOX6 (SRY-box transcription factor 6): ISO PMID:10760285
- XDH (xanthine dehydrogenase): treatment, ISO PMID:9789800
- SMAD4 (SMAD family member 4): EXP from CTD PMID:22158539
- MT-RNR1 (mitochondrially encoded 12S RNA): EXP from CTD PMID:12031626
- HMGCR (3-hydroxy-3-methylglutaryl-CoA reductase): EXP from CTD PMID:23953224; IDA PMID:21360500
- CSF3 (colony stimulating factor 3): EXP from CTD PMID:7543699
- IL1B (interleukin 1 beta): EXP from CTD PMID:9184656
- CRPPA (CDP-L-ribitol pyrophosphorylase A): EXP from CTD PMID:22522421
- PPARA (peroxisome proliferator activated receptor alpha): EXP from CTD PMID:19683050
- FABP3 (fatty acid binding protein 3): EXP from CTD PMID:18308699

Genes annotated directly: IAGP from ClinVar (4):
- ANO5 (anoctamin 5)
- COL6A3 (collagen type VI alpha 3 chain)
- LAMA2 (laminin subunit alpha 2)
- RYR1 (ryanodine receptor 1)

Disease: muscular disease
A musculoskeletal system disease that affects the muscles.
Identifier: DOID:0080000
Synonyms: muscle disorder; muscle disorders; muscular diseases
Parent terms: is a musculoskeletal system disease; is a neuromuscular disease
Child terms with annotated genes: Gamstorp-Wohlfart syndrome (1); Chanarin-Dorfman syndrome (2); glycogen storage disease X (1); very long chain acyl-CoA dehydrogenase deficiency (2); Carey-Fineman-Ziter syndrome (2); Marinesco-Sjogren syndrome (2); Ehlers-Danlos syndrome kyphoscoliotic type 2 (1); arthrogryposis multiplex congenita (122); Uruguay faciocardiomusculoskeletal syndrome (1); familial periodic paralysis (9); diaphragm disease (155); systemic primary carnitine deficiency disease (3); myofascial pain syndrome (3); myotonic disease (13); fibromyalgia (18); muscle tissue disease (867); compartment syndrome (2); chronic fatigue syndrome (15); Muscle Cramp (6); Rhabdomyolysis (34); Hereditary Fibrosing Poikiloderma with Tendon Contractures, Myopathy, and Pulmonary Fibrosis (1); Muscle Rigidity (23); Erythrocyte Lactate Transporter Defect (1); Mitochondrial DNA Depletion Syndrome, Myopathic Form (1); Peripheral Neuropathy, Myopathy, Hoarseness, and Hearing Loss (1); Myalgia (44); Skeletal Muscle Reperfusion Injury (3); Axial Myopathy, Late-Onset (5); Vacuolar Myopathy (4); Musculoskeletal Pain (49); Muscle Weakness (216); Erythrocyte Amp Deaminase Deficiency (1); Craniomandibular Disorders (27); Myopathy with Lactic Acidosis, Hereditary (1); Contracture (54); Singleton Merten Syndrome (2); Muscle Spasticity (232); Late-Onset Carnitine Palmitoyltransferase II Deficiency (1); Congenital Myopathy with Neuropathy and Deafness (1); Skeletal Muscle Injuries (6); tendinitis (7); eosinophilia-myalgia syndrome (2)
